Set: duodenum (part 2 of 2)
Species: Homo sapiens
Database: Harmonizome dataset HPA Tissue Protein Expression Profiles
Description: The first part of the small intestine extending from the pylorus to the jejunum. (BRENDA Tissue and Enzyme Source Ontology, BTO_0000365)
Set type: tissue
Association: protein-tissue associations by differential expression of protein across tissues
Measurement: protein expression by immunohistochemistry

High expression, continued:
NDUFA7, NUDT7, RSPRY1, PLA2G12B, LINC02089, CEBPG, SLC25A36, KATNBL1, RHOA, CDK2AP2, STK24, C6orf132, INSC, ELAVL2, GTPBP10, ZNF432, SGCZ, DECR1, ACSL5, NOL4L, CHID1, ARSA, MS4A5, MRAP, PNPLA1,
LSM10, COPZ1, FAM161A, HAUS6, PTPRF, XIRP2, GRK4, DIAPH1, GPR83, CCDC144NL, ACSM6, NDUFA1, SLC9A8, TMX1, CFAP141, DNAH1, RAPSN, RBM7, IL10RB, MFSD6L, RMI2, TMPRSS15, KIF5A, CD46, GCSAML,
PIGP, OSR2, OR6C6, ANKRD46, CSNK1G2, OOSP2, ARFGAP2, EPRS1, NLRP10, SRSF12, NRDC, TCEAL2, CIMAP1A, C1orf141, LDLRAD3, FAAP100, IRAK2, DLGAP1, STX1A, CERCAM, ICOS, MAB21L4, MCIDAS, DHRS7B, MRPL22,
ZNF502, GNAI2, SERHL2, RHEBL1, SLC36A1, NAALAD2, MITD1, TGFA, ZNF780A, ZNF780B, TMEM168, MAST4, CSRP1, CSRP2, WFIKKN2, SPTLC2, FMO1, ODAD1, TMEM44, KRTAP24-1, MAML3, CCDC171, GBA2, PLCD3, ZNF71,
TCIRG1, KDELR1, MROH2A, ZNFX1, FAM131A, DCAF12L1, IFNE, ANKRD24, PDSS2, TMEM130, FKBP9, INPP1, KRCC1, C6orf118, XG, ATP6V1C2, LTB, SP100, IFI30, HAUS2, CCIN, C9orf40, MAN1A2, FAM222B, CCDC70,
GRK6, CTTN, LRRC41, LEKR1, CD1B, NUSAP1, STARD8, ASAP2, MARCHF4, TRAK1, ZNF227, DNAJC19, MID1, TIMMDC1, SLC27A4, ZNF669, RNF121, NBAS, BAIAP2L1, RCOR2, UBE2L3, MYO3A, FBXL22, NEU4, SAMD3,
TMEM8B, ERICH2, PCBD1, AURKAIP1, RIPPLY2, RPS12, KCNK6, YBX1, NPEPPS, MMP26, ABHD5, PHEX, SKA3, FAM110C, MMUT, RIOK2, ATP8B1, CASP8, UTP14A, M1AP, SPICE1, DPYSL4, ING3, MCM7, PXDC1,
GOSR1, AFTPH, ANKRD30A, ZNF256, CDK14, STRN4, VAMP7, MAGEA11, SHANK2, CHCHD7, LRP12, TFB2M, IL36RN, LGI2, DNAH11, PDE11A, ZSWIM4, CEP41, C1QTNF1, LRIF1, CFDP1, ZNF778, BAIAP3, BLTP3B, OR51M1,
STAP1, B9D1, EFCAB12, WNK4, IFNGR1, MS4A4E, ACSF2, AMD1, TENM3, SYT11, ST3GAL3, SPNS1, PLXDC2, NMD3, PRSS33, RNF207, PSKH1, ZC3H13, CCNI, GPT, ZC3H15, PRDM12, NFU1, RNF6, WSB1,
MICALL1, LCLAT1, OSBP, NUDT13, PRR13, SETD1B, EXOC7, NUDT12, TELO2, PRKCSH, DDX51, LOC100129603, STK26, MRI1, MLST8, SEPTIN6, SEPTIN11, MYRIP, MARCHF3, RAB2A, SEPTIN8, CFAP206, LRFN2, SIRPD, HYAL2,
NDST4, PLEK2, LGI1, ZNF550, RMND1, DEFB135, TFF2, TSPEAR, ZNF197, ACSM3, PODNL1, POMP, PRAME, BAZ2A, CCT4, GPX8, ATP8B3, WDR12, RNF215, SLC17A5, IFT122, EFHC1, INPPL1, EIF4H, FUOM,
EXOC2, SNX21, RELL1, PGCKA1, CEP350, JADE3, ATP8A2, TBK1, PRXL2B, CFAP65, ABLIM2, EIF4G1, PFDN5, NFS1, ZBTB22, PKMYT1, HECW1, COA1, PHF1, COLGALT1, ARHGAP6, GHDC, MIR4640, IBA57-DT, CCDC124,
S100G, NAA80, MOCOS, NT5E, SIM2, TNFSF14, DCAF12L2, CAND1, RAB25, AJUBA, ZNF790, ARK2C, ZNF236, DMRTA2, CYB5A, SHMT1, DDHD1, C5orf52, BIRC3, AKAP10, RWDD2B, DNAJC17, KCNQ3, LOC100509620, MYO6,
GALNT12, MXD4, ARFRP1, FNDC9, RNASEL, ASIC5, ESYT2, POFUT4, COL6A5, TMEM71, GDI2, GARIN1B, TMEM187, LNPEP, REPS1, ZNF420, TP53AIP1, NDUFAF2, DUSP22, AGMO, CMPK1, KYAT3, MGAT1, TMEM126A, GJD2,
GNPNAT1, NLRP9, GABRP, FAM120AOS, POLR3K, FCRL5, PTPDC1, FTSJ3, TTC12, MIR4321, SLC52A1, DHFR, TMEM150A, AFF2, KRTCAP3, RGL2, POLD3, AP2B1, TTLL4, DZIP3, PRR15L, ZNF266, OR1Q1, PRDM14, ECH1,
SPATA6, ATOSA, CCDC150, RSPO1, FKBP6, TEKT4, SYT14, SIL1, PAG1, MYCBP2, FANCD2, INSRR, CNTFR, CARD11, PPDPFL, GOLIM4, EIF2B4, ZNF786, CSF3, KRTAP8-1, ANGEL2, BUD23, PPP1R1B, SNX19, CASP10,
GJB2, RAB14, RRP36, MON1B, B3GNT5, IFNLR1, FAM114A2, TBX18, ANKS1A, MAU2, PTAR1, GLRX5, AKR1D1, MAT2B, C15orf32, PLGRKT, RBM11, PEX26, CEACAM4, DEFB108B, DPM1, RNF150, PHLDB3, MRPL47, SREBF2,
TM2D3, TMEM209, MUS81, SLC35B4, FAM229A, TEKT2, CCDC92, COA6, HIRIP3, CRTAP, RPL41, XAGE1B, MTRES1, JPH3, MAP1LC3B2, MAP1LC3B, ZNF583, RPL35, PPM1E, ARHGAP29, SLAIN2, PDLIM1, PTPRN2, CTNNA1, KDM6A,
TMCO6, KAT6A, CTSB, IMMP1L, HPS6, MELTF, FAM20A, H2AP, SLC35B3, ABCC11, GRB10, NOA1, DEPDC1, GULP1, AGAP4, AGAP9, AGAP11, CPE, TADA1, ITGA6, LARGE1, UQCRH, DEFB131A, DCHS1, ITPRIPL1,
SCUBE1, HRNR, CYGB, CA2, ADAMTS12, CACNA1B, CHMP2B, PCP4, MIER1, CTSA, CAPN13, FGD1, SFMBT1, SLC4A8, FOLH1B, PSMG3, TMEM64, MRPS6, TRIM22, MRPL30, TTC39B, THAP10, NSUN2, YOD1, LRRN2,
FXYD6, SDHA, DGKQ, IL4R, ZNF827, IARS2, KCNJ13, CATSPERG, PRMT7, HINT2, CACYBP, VASN, H2AX, MRPL10, TFG, A1CF, PLCB2, ZNF12, NEURL1B, CCP110, ATG4A, FSTL1, DCAF17, PNPLA3, CCL1,
PLEKHA4, CLRN2, ABCC1, PET117, C9orf78, SLC20A1, PCCB, NUDCD1, GLG1, SMARCA5, RNF113A, COG1, ANO1, BTBD8, NDUFA8, MTMR14, TBCD, LOC399716, CLEC7A, CNIH1, TRAPPC12, DOK7, CAPN5, DNASE2, SMPD4,
GUCA1C, SRM, RACGAP1, BPNT2, MVB12B, DHRSX, RPL21, DPF2, AP4S1, LOC151174, SDHB, TRAM2, MNMIP1, CHSY3, TMEM86A, ALKBH4, PDZRN4, CDH3, ACAD9, SERAC1, LRIG1, CYTIP, MYLK4, POGK, TFDP1,
CD226, CHRM3, PRSS40A, ZNF445, EIF6, DGKE, DDX53, CKAP5, DBX1, MIEF1, TAF4, ACTBL2, PPP1R36, ARHGAP18, DTNBP1, WDTC1, EIF4EBP2, NCBP1, SH2D3A, EMP2, DNAJC24, DNAH8, KIF11, LINC01561, TMEM184B,
SYK, TAC1, MTFR1L, ATP9A, CDON, CIB2, INTS6, HIC1, NDUFAF3, CRELD1, CADPS, GPSM2, LMO7, DHODH, THAP9, STPG3, RIPK2, RASA3, HTR3E, NDUFV2, CIP2A, TNFSF4, ZNF7, ST3GAL4, LZIC,
MEX3C, SMLR1, PRG4, ABHD16B, C6orf120, GALNT5, PPAT, EZH2, IL1RAPL1, RPS20, RAB27A, UBOX5, EIF2AK2, PRSS35, SENP8, ZNF454, SLC39A14, FAM149B1, IL22RA2, ENAH, FHIP1B, SRPK1, RASA2, DFFA, PUSL1,
PGAP3, SLC8B1, TMEM151B, AGPAT2, KRTAP23-1, SUPT4H1, ATP11AUN, SLIRP, TNPO2, UGGT1, ZBTB7B, RHBDD1, FREM2, NTRK3, SPATA2L, STAC2, RBPJL, PRKAB1, IFFO2, GPR88, DAAM1, CCDC28B, THAP6, PSMD6, LINC02907,
REG4, LRBA, CDC50B, ZNF816, LDHAL6A, FNDC4, CCT6A, ESD, CEP170B, TCEANC2, MORN1, AQP8, IDH3A, RTCA, RNF217, RNF14, SLC25A31, CTSV, SKOR2, ECSIT, PAX9, L3MBTL2, BLTP3A, SLC31A1, EPB41L3,
NAMPT, LINC02693, ETF1, IRGQ, NOMO2, GLT8D1, CDHR1, KRT31, OLR1, GTF2IRD1, WDR33, ANKRD22, CDX1, PIGH, OSBP2, ZNF34, KCNH3, RAD18, ZBTB49, PRODH, ODF1, PIK3CA, YPEL4, ZNF510, TULP3,
ZNF200, MMP14, BST1, ELP5, LRATD2, PSMG1, WDR7, FGF9, VWA2, HACD3, BIRC5, TRNAU1AP, PLCD1, LGSN, RGS22, LRRC2, CRISPLD2, HMX2, MRPL54, LOC102723788, UST, MED1, KCNH7, FEM1A, TRABD2A,
TRABD2B, BAK1, FKBPL, NOMO3, IPPK, TMBIM1, MKS1, LOC100506403, RUVBL1, MATCAP1, PDIA2, P3H2, ZNF596, EDEM2, RNF44, BTBD1, EPCAM, C11orf96, PRR9, PTPRT, MTARC2, TMEM174, RBFOX1, ARAP3, PXMP4,
ANKRD34B, AHSA2P, GATD3, IL7, GABRA3, ACMSD, USP54, PTH1R, CBX2, WDR75, PIGR, LAD1, NTPCR, ARLN, BPHL, NIM1K, MSANTD2, CANT1, KCNT1, MEIS3, MCRIP1, C1QL2, CEP120, NEMP1, MRPS31,
TYW1, CASS4, DERL3, DNAJC13, C2orf76, CRBN, ANKHD1-EIF4EBP3, ANKHD1, DCLK1, STARD5, MEGF8, MYSM1, TCIM, FAS, ESRP2, ARL2BP, EDC4, ICA1L, YPEL1, YPEL3, YPEL2, FAM153A, FAM153B, RNF141, PADI3,
RRAGC, NHSL3, ASIC3, ARHGEF37, AMN, B4GALT2, SYTL2, REV3L, TCEA1, MTHFD1, CCDC47, RAB41, ATP5MC2, THAP2, KLC4, FES, SPIN4, RC3H2, SDHAF4, NHLRC3, ATP1A1, TIMM17B, UBR7, BDH1, STRAP,
LOC102724054, RPL12, STAMBP, AGR2, OR9K2, MAPK12, B3GLCT, STK33, KCNA5, PLXNB2, GIGYF1, DUOX1, FAM3D, FGF21, ZG16, FXN, RBM39, RPL4, TXN, FAM221A, METTL27, WNT10A, RGS4, SPATA20, ITFG1,
LDHD, HOXC5, NEDD4L, PCBP1, C16orf54, NCKAP5, LEPR, CDC27, C19orf25, NKPD1, KLHL17, DAND5, TRMT10A, IL17RC, RASSF8, MPP3, TEAD4, OR5T1, TMEM176B, MUC13, FBXW12, SF3B4, ZNF526, MPP1, NDUFA2,
OSTM1, MAPK9, PAK2, SLC5A12, ZNF341, STIM2, SLC9A1, SNF8, IGF1R, AGA, ADAMTS9, ARHGEF28, REEP4, LY6S-AS1, ZNF627, DRC7, ALG1, EPS15L1, ATP5F1B, ZNF649, ACTG1, MARK1, ABCG8, ENHO, BABAM2,
DDIT4L, LINC02692, DRG2, HEPN1, MMAA, IDH3G, SMAD9, PPP1CA, GRIK3, CBX6, RNF111, PTPN14, GNA15, COMMD10, IRX1, PIWIL3, ME1, RIGI, ZFYVE19, ISG20L2, PRY, PRY2, ARL15, ADAT2, MT-ND1,
TLR3, C14orf180, LIPE, ZNF345, NUP133, CCNG1, SORBS3, SLC8A3, MFNG, TMEM125, FRMD1, SLC9B2, COX11, SLK, CYP7B1, CTNNA3, CAND1.11, ZNF84, MEIG1, SIGLEC7, FIP1L1, EIF3L, NIPAL4, RNPS1, BPIFB6,
CDK6, UBAC2, KCNJ4, DAPL1, TNIP3, ABCB8, STXBP5, GPR132, UNC5CL, AMDHD1, ADRM1, TTC36, TADA2B, AANAT, COQ7, MIR3620, GREB1, SGK2, CFC1, ALDOB, CNGB1, GPC6, EFNB2, RNF20, AJAP1,
PES1, TPRN, ANGPT1, NT5M, SPAG16, VMA22, POP7, MT-ND3, PSMC3IP, RNF149, TFPI, BMP3, BLTP1, AMPD2, METRNL, GK5, ERP29, LAMP5, ZPR1, XAGE3, SS18L1, GEMIN2, DHX36, ARHGAP44, ERAP2,
VWDE, FKBP3, TTK, S100A16, EREG, PPP4R4, MRM2, DDX31, GRM5, OVCH1, LOC102723386, EXOC3L2, SLC25A33, SSX2IP, CIMAP1D, GPNMB, SERPINE3, CCDC68, MSANTD1, ZXDB, ZXDA, PLEKHD1, TBX19, IL20, ATP2A2,
OR4X2, TSNAX, GPR50, SLC39A8, NR3C2, ETV7, SLC39A3, PRADC1, CDK16, PFN4, REXO2, UQCC3, POM121L2, PRMT2IP, NRG2, RSL24D1, PDCL2, CRLF3, AXIN2, SYAP1, FHL2, CDKN2D, MRPL23, TSSK3, ZBED3,
PPP1R3G, MRPL50, SLC16A9, SCN2B, OR10Q1, TRIM58, ZNF333, EXTL2, CGN, ASIC2, KCND2, TENM1, TRO, LCORL, EIF2B3, C6orf47, ITM2A, NT5DC4, GLRX2, RPS15, ZNF662, COG7, MOGAT1, SLC24A3, CDH23,
CDRT4, GPR31, NUBPL, SPATS2L, ACSBG1, PECR, TFRC, VIT, MYDGF, AASDH, RSF1, MYO5C, ADAM8, AGPS, SCG3, DNAJC11, USH1G, SPINK1, TSPYL5, PON2, HGS, PPP1R15B, SERPINB6, COBLL1, MRPL53,
MYOM3, SETDB1, DRAM2, EIF5, TMEM74, FAP, FJX1, SSR3, PAOX, HDDC2, SLC9A9, TSEN54, EVX2, ZNF667, HDHD5, OR2T10, PRKAB2, PROSER2, COX6A1, TMEM220, GNAS, ADAMTS19, GPN2, NDUFV3, QRSL1,
HEXB, FBXO43, STK11IP, STEAP1, GK, GK2, U2SURP, DRC11, SPAG9, EDDM3A, GPR62, SLC28A1, EML4, DEAF1, GIMAP8, TMEM41B, SLC4A1AP, ZNF443, AGTR2, SLC35B2, FBXO7, UGT2A1, NT5C1B, NT5C1B-RDH14, PDPR,
NPTX2, CD2AP, PDIA3, EIF4EBP1, ZNF799, FAM193A, SOX9, UMAD1, OSTN, HSDL2-AS1, TIMM8A, TXLNA, NXF5, SNRNP25, TRIM44, XPO1, C2CD2L, FADS6, TRIM24, CDK4, CYCS, KLRC3, VPS13C, SLC35A3, ADAT1,
TUT7, BAP1, CBLL2, CCDC87, BORCS8-MEF2B, MIPEP, DCANP1, CHODL, MICAL2, MRPL20, SLC66A1LP, DNM2, TIGD6, ZFAND1, HHIPL2, CABP1, HAO1, TRIM23, DHDDS, KDSR, TMEM17, PCNX2, PEBP4, ATP5PO, KIAA0753,
ZNF513, LPCAT2, CRYZL1, MYO1D, POC1B, UNC5B, SDHAF2, PLEKHA3, OTUD5, AQP11, GADD45GIP1, ZIK1, TRPC5, SLC6A6, FBXW4, KCNH6, ANKS4B, KRR1, WDR90, BIK, CTSZ, MGAT5B, LZTS1, UNC13C, DDOST,
STX2, NIPSNAP1, TSKU, MEST, POLR1D, THBS1, PREB, RAB12, EBAG9, AP3M2, PKP4, NAA15, ADI1, PPWD1, TGFBRAP1, KRT8, ADAMTSL5, LOC100507670, MAB21L3, MSRA, PPP1R9A, EIF5A, LEPROTL1, CARD14, DUSP10,
APOL5, DHRS7, BTNL2, CIAPIN1, RAE1, ANKRD30B, PLD1, ITGA2, KIAA1755, PIERCE1, SDF2L1, TERB1, SLC38A6, MBOAT2, HDAC6, TMEM131L, IPO13, HIGD1A, PCDHB7, SRRM3, CLEC2A, IL17RD, SEC31B, ZNF322, MAP3K11,
TMED2, CILP2, SUCNR1, NDUFA13, GP2, ACRBP, SENP2, EIF3C, REXO4, INKA1, PSKH2, TST, NLRP13, TIGD3, FCMR, SLC35F2, TMTC1, CNKSR3, SKA2, TNK1, ETFBKMT, MTNAP1, TREM1, FAM9B, MRPS28,
FAM180B, CELF3, CNNM3, CRHBP, LRRN4, PIH1D1, FGFBP3, YAE1, OSCP1, NLN, CTTNBP2NL, PAXX, MRPS7, PNISR, NSUN6, SAMD13, SZRD1, GPR137C, CERKL, KIF24, ACSS3, NHLH1, LINC01565, EFNB1, SLC41A1,
B3GNT9, ZNF296, CHRNB1, CLDN9, CLDN6, GLS2, SYNJ1, CLDN11, NDUFA5, RITA1, RHOXF2B, TIMM44, DSCC1, ZNF394, GNAI3, SLAMF9, SAYSD1, EIF3K, ITPRIPL2, NUP43, ARFGEF1, ELSPBP1, MRAS, CYP11A1, UTP14C,
LONP1, FAM89B, SYPL2, SELENON, CD300E, CTAGE6, LACTB2, DNA2, MYO1A, VIPAS39, LRRN3, EFL1, MTA3, PCSK5, PTGR1, ZSCAN5A, AKNAD1, ZNF771, KATNB1, CEP15, ATP8B4, ZNF70, LHX6, ZBTB40, LINC02897,
ADIPOR2, RADX, DCAF4L2, LGMN, SYT17, HAP1, ACADS, LARP4B, NCKAP5L, PLOD2, GPAT3, TRIM4, INCENP, DYNC2H1, ZDHHC14, L3MBTL3, SPCS2, ITGB6, ALDH1B1, PARVA, COPA, TIPRL, SURF6, RPL13, MYNN,
ZNHIT1, REPIN1, DPY19L1, MRPS17, RGS17, TGM2, SLC6A19, WSCD1, UPF3B, CHCHD2, GRWD1, SPDYC, SV2B, ZNF324, MAPK1, QPCTL, MYO3B, AIMP1, DIPK2A, C18orf32, COL20A1, U2AF2, GLE1, ADAM32, MARVELD2,
PDCD1LG2, CFAP90, SERINC2, VMO1, BAX, SERPINF2, MOSPD2, ZNF530, UQCRQ, ACOT7, CCDC158, NARS2, GLI4, UQCC4, HSD17B8, VNN1, C1QTNF9, C1QTNF9B, ACTMAP, ERG28, IFI27L2, OXER1, TANC2, NEO1, RAB3B,
RICTOR, C16orf46, SPATA21, MANSC1, P4HB, UPK3BL1, FOXRED2, RPRML, MPL, CRYBG1, MRS2, LOC101928239, TGFBR1, ERMAP, UGT2B17, UGT2B11, UGT2B15, UGT2A3, UGT2A2, UGT2B28, LOC101929773, UGT2B7, DUSP12, COPB2, DPYSL5,
IL36R, CCDC117, TAGAP, ZNF717, LRRD1, OTOF, USP47, SYPL1, KEL, TTC28, PIPOX, ZNF155, LMO7DN, FADS2, KDM4E, L3HYPDH, HEG1, CD101, B4GALT3, GPR137, AGO2, CLEC18A, CLEC18C, PABPN1L, ZFHX3,
ZGRF1, PLAC8, KCNF1, NAV2, KANSL1L, HAL, LRRC46, NAP1L2, RALY, HYPK, ATXN2L, AK7, USP9X, PRKAA2, FDPS, BRME1, KICS2, CCNO, SH3BP2, SUSD3, FBXO24, COX5A, HAPLN4, TMEM176A, APPL1,
IKZF5, SLCO5A1, MIR224, MAPK13, MPPE1, RSPH9, TRUB1, SPATA31F1, RPH3AL, SLC26A2, CALCOCO2, NYNRIN, CTAGE15, USP21, DCUN1D3, NYAP2, CES5A, CBR1, RPL26, VSIG1, COA5, KCNA6, NUDT17, VAPA, GCNT2,
FXR2, KIF1C, TRIM67, MYG1, ITIH5, ZNF143, PRPF3, MARS1, RPS4Y1, RPS4X, CHCHD10, SLC9A3, TIMP1, CCDC160, POLA1, ZBTB3, ALDH6A1, SEPHS2, ZNF354B, AKAP8L, LARP4, DMTF1, TMTC2, TENT4B, CHKA,
FXYD7, ARPIN-AP3S2, VAPB, TM4SF5, ALOX15, CRYBG3, PDZRN3, JAKMIP3, ZNF563, PSIP1, PLPPR4, ATP1A2, CCDC140, SNHG28, PRR7, ZDHHC15, TEX11, RLIM, KIF12, IL18, TTI1, ADD2, SERINC4, CCDC102A, SLIT1,
TTLL12, AURKC, LRP5, BUB1B, MORN4, KMT5B, IL17RA, MME, HNF1A, TMX2, FHAD1, JOSD1, STKLD1, ITPR3, TIMD4, CFAP126, APPL2, AP1G2, RWDD2A, UNC50, TMEM165, POLR3H, DCAF11, PRR25, EIF3CL,
PTTG1IP, DDIAS, ARMC3, PARP8, GNPTG, TBC1D28, RAB30, ABI1, ANGEL1, VDAC2, UTP25, ZNF428, ZNF615, ARRDC4, PRRT3, ZNF570, SPCS1, PAM, UBR3, LGALS9, AP1S1, NELFA, TRPA1, FBXO33, LGALS2,
ILRUN, TOM1, KPNA7, ALKBH1, KANSL2, TCF25, ELF3, DRD1, PSMA7, CYB561, ANKRD34C, MEI1, SIPA1L3, TPP1, ATXN7L1, RTP4, GPR3, MAP3K13, ABCG4, SLC6A8, FCHSD1, ACAT1, ANLN, POLD1, FAM78B,
ZNF862, TRIM68, GTPBP4, PATL1, C5AR1, TMPRSS3, HDDC3, PTGS1, TRAF6, DMAC2L, ANKRD39, NLRP4, TMEM266, ADGRF4, TENM2, CHPT1, EIF2S2, TCF23, TRIP4, DHDH, SLC2A7, ANO10, AKR1C3, PVRIG, NPR3,
RHOH, RETNLB, MTMR11, RNASE11, RNASE12, CWF19L2, SALL1, FZR1, HSPA12B, BBS4, SAMD9, HSPE1-MOB4, GRIK2, DEDD2, DHX38, PPP1R12C, WIPI1, TBC1D19, SAMD4A, ZNF555, C2CD4B, CSRNP2, SLC25A43, ILDR1, RGPD1,
PDCD7, FIS1, OXSM, TSEN15, GALNT7, OR5V1, SLC25A20, KDELR3, IP6K2, CYP2R1, C7orf25, GABBR1, MFSD2A, SACK1G, VPS28, LIPT2, ID4, CHCHD6, RASD2, WDR72, SELENOV, DDO, DOCK11, GFRA2, SARDH,
IL1R1, DSC1, UBE2J2, FIBP, OR1S1, OR1S2, SCAMP4, FYB2, NR2F1, TDRD9, TMEM26, S100Z, DRC12, BTN3A3, PIWIL4, CFAP119, MAGI1, UNC93A, GTF2F2, CCDC134, ASXL3, PWP2, SHISA6, FSTL5, CEP19,
THEM6, TOGARAM1, RANBP2, RANBP10, TSPAN33, CBR3, TTLL3, PLEKHH3, PPP1R3C, PEX14, SLC26A6, ELAPOR2, FRRS1, ATP5PD, HOXA5, FLII, DKK4, AK8, DARS2, AFG2B, SPRYD7, RELCH, OR2D3, LRP10, FAM217A,
ACOT6, ZNF837, TXNDC11, RTN4RL1, LOXHD1, REL, FCHSD2, DMAC1, NADK, ERGIC1, FFAR4, ITGA3, RFPL4AL1, RFPL4A, TRIM52, C1orf94, IL10, B3GALT5, HBS1L, RPL26L1, PA2G4, INIP, ABCD3, FAM9C, EDN2,
GTF2H3, LCN8, TVP23C, TVP23B, KLHDC8A, KATNIP, ATP6V1A, CEP68, TMEM177, PEX2, USF3, THNSL1, CDC20, FAM177A1, CYSLTR2, PIK3IP1, HELLS, SEC14L3, MAPK6, IGSF1, SSR1, C2CD3, TTF1, ASCL3, CIBAR1,
GTF3C6, NQO1, GAL3ST4, EFHD1, SNORD21, PROM1, TRIM38, NINL, ABCG1, MOCS3, C1orf116, PHYHD1, RPL15, SERGEF, PCYT1A, C12orf76, PLEKHM2, ABTB1, ATP6AP1, YKT6, CPLANE1, CDAN1, LOH12CR2, SERTAD2, TBC1D4,
ALG9, IRX6, ST7, LRRC28, NELL2, SGSM3, DGCR8, NCAPG2, SLC22A23, LINC01558, PSMD2, HDLBP, UROD, NUP58, PDIA4, PLEKHM1, URB1-DT, LLGL2, CLUH, ASCL4, SLC15A1, CEP89, CYB5D2, PCDHB6, FEN1,
ABCB9, KHNYN, CARMIL2, ASTL, LYZ, CHST8, DPP3, C17orf75, PRRC1, SLC44A3, HNRNPLL, COPS9, ULK4, ZBED4, TNFRSF11A, SELENOT, OPRD1, CCDC61, GALNT1, ANKRD18A, CHRNB3, MEN1, VAV3, SNX16, MAST2,
SOWAHB, ZRANB3, RPS14, PPP1R10, BPIFB1, CCT5, EPS8L3, HIBADH, BRIX1, TPD52L3, TOMM40L, TMEM255A, TRPM7, PNRC2, MCU, ZNF354A, ANKRD18B, PPID, NDST3, ERI3, NIPA1, ZNF569, AOC1, SLC30A1, GGN,
RPL23, UBQLN1, CACNA1D, LIMA1, TRAPPC3, FIG4, SEC13, RAB27B, SERTAD4, OCLN, COL28A1, FGFR1OP2, SLC39A2, MTFR2, CDC42BPG, NKAIN1, CST9, POLR2H, SHISA4, ZNF830, UTS2B, SPEM2, P2RX2, EFCAB3, PLA2G5,
RIC8B, ENPP4, C17orf67, MTHFD1L, TM2D1, CLDN7, FDFT1, CHEK2, UFM1, XPNPEP3, MTDH, SLC1A7, SLC16A2, ZNF449, TMEM171, DYM, HTR1F, TCP11L2, LRP5L, UBD, COL18A1, ARL6IP4, MSMO1, OR4C3, PARP16,
B3GNT7, SIRT3, ADGRF1, STRADA, NDUFAF1, CALM2, IRF7, NIPSNAP3B, HAT1, SYT9, XKRX, SPON2, OR7A5, PLD2, ABITRAM, SPINT1, NIN, ZC3H7A, CHML, ADARB2, MMACHC, SLC22A24, POLR1G, CMYA5, FCRL3,
PLPPR5, ERLIN1

Low expression (309):
PRDX6, PLCH1, ZSCAN22, ORAI3, FAM170B, OXTR, DRICH1, TMPRSS7, PINX1, LMLN, TNFRSF12A, HSPA4, MED4, ELL2, CDK5RAP2, EMSY, STK38, SH2B3, DUS4L, BTNL9, JMJD7-PLA2G4B, PLA2G4B, JMJD7, CD53, GRIA3,
C16orf89, ACTR5, LDB2, MDM4, HSPBP1, YWHAH, SUMO3, ZFP92, HASPIN, HECW2, EIF2AK4, ATG101, NOL3, UTRN, FRMD4A, CALU, TSPAN12, NCKIPSD, TRIP6, FXYD2, LDHB, PACS1, ZC3H12A, CAPNS1, ZSCAN18,
WWTR1, PTMS, ITGAV, APBB1, TUBA1A, TRIM15, CEBPZ, PRELID2, CAPN8, RANBP9, PRR12, KCTD20, PLEKHF2, SPINDOC, LTB4R2, SRARP, CEP78, ZNF174, LOC102725420, PGAM4, PGAM1, ERN2, PHC1, HLX, MIS18BP1,
IFNAR1, SLC13A3, C4BPB, LSM7, FTL, VPS29, LIN9, PTF1A, CFAP70, NANS, CKS2, DOCK8, LIPI, HK1, ANP32E, SELENOH, ANXA5, KCTD18, SPRED1, ZBTB20, CCNE2, PBX3, LYRM4, EEF1AKMT1, CKS1B,
APOE, UBE3A, GNB5, PXDN, CORO2B, SLC17A3, CLIC4, FCAR, CRYBA2, ATRIP, PIP5K1A, FETUB, HOXC10, IGDCC4, TSTD1, MFSD8, GOLGA6L4, CASP16P, PPP2R5B, GASK1B, FAM227A, WFS1, MEF2A, ZNF678, HRK,
KCTD7, UBE2D1, UBE2D4, UBE2D2, UBE2D3, SIRAL2, FN3K, BAMBI, XPA, MAS1L, OBP2A, CHIC1, CHIC2, DYNLT3, PHLDA2, HNRNPA0, SLFN5, PARPBP, CCNB3, BMI1, LXN, TMEM38A, KIF5C, SLC16A12, TM7SF3,
MXRA8, ABCC9, ST6GALNAC6, PRKACA, PPP3CC, C10orf95, NFKBIL1, ARHGAP22, GTF2A1, SNU13, GTSF1, TTC8, ZSCAN23, GATA4, BLVRA, PSMD10, TPST2, NOTUM, MTPN, CRAMP1, BEX3, TYW3, CLHC1, USP7, MTMR10,
PHF21A, VSTM5, CDV3, GPRASP2, FADD, ANXA6, PRSS53, GMNC, IL5RA, ADO, MAFF, OR5A2, TOP3A, GCNT7, PAPOLG, GJA10, RP2, GBF1, SF3B3, ZBTB48, MMP3, SPINK6, MAPRE3, MTG2, PFDN1,
PABIR2, UBC, ENPP5, ELK1, IL17RE, OSBPL8, ENDOG, NFIC, LDLRAP1, SUPT16H, FAM167A-AS1, CD300LD-AS1, RAI14, NPAS2, STAT2, CCDC83, BTBD10, TMEM255B, PCDH12, C6orf141, WNK1, RTL8A, RTL8C, RTL8B, ABCA3,
GMPPB, RSPO3, ELMO2, HOMEZ, LMNB2, RASGEF1A, PLCXD2, LOC148413, ST3GAL2, PCYT1B, DSE, MIDN, RTL10, SYNC, MSX1, VPS53, RXRG, RNF145, KRT37, ZNF750, HCFC1, PTPN20, SLC71A2, UXS1, RPP30,
RECQL, PPT1, SRPK2, SPDYE4, GNRH1, DPH2, TMEM260, COL13A1, LRRC20, GLRA1, HS6ST3, MAML1, TNFSF13B, CATSPERB, RILP, RNF175, SLC27A6, SFRP5, PAPSS1, GIMAP2, DOK1, NAGK, LOC100996919, C14orf119, MGC39545,
VWC2, HOXA10, FAM13B, CRTAC1, TSPAN14, FAM9A, B4GALNT2, BNIP2, ZRSR2, ZC3H7B, PPP2R2B, FRMD3, AGBL2, CIAO2B, ARFIP2, NRROS, CD47, MSN, ANXA2R, SLC25A17, ZSCAN32, PTS, TEX13B, MIA, TSC22D4,
PARS2, TSHR, CDC6, IFI44, RALB, BHLHE40, CRIP3, ABHD3, CD200
